Gene list: shiny skin
Species: Mus musculus (genes given as human orthologs)
Database: Harmonizome dataset MPO Gene-Phenotype Associations
Description: skin with a glossy or glistening appearance (Mammalian Phenotype Ontology, MP_0001196)
Link: http://www.informatics.jax.org/searches/Phat.cgi?id=MP:0001196
Set type: phenotype
Association: gene-phenotype associations from phenotyping studies of knockout mice
Measurement: association by various assays depending on phenotype

Genes (21):
- ABCA12 (ATP binding cassette subfamily A member 12)
- ALOX12B (arachidonate 12-lipoxygenase, 12R type)
- CASP14 (caspase 14)
- CHUK (component of inhibitor of nuclear factor kappa B kinase complex)
- CTSV (cathepsin V)
- CYP7A1 (cytochrome P450 family 7 subfamily A member 1)
- DGAT2 (diacylglycerol O-acyltransferase 2)
- ELOVL1 (ELOVL fatty acid elongase 1)
- ELOVL4 (ELOVL fatty acid elongase 4)
- FLG (filaggrin)
- FST (follistatin)
- HR (HR lysine demethylase and nuclear receptor corepressor)
- HSD3B7 (hydroxy-delta-5-steroid dehydrogenase, 3 beta- and steroid delta-isomerase 7)
- IRF6 (interferon regulatory factor 6)
- OED
- PTGES3 (prostaglandin E synthase 3)
- RARG (retinoic acid receptor gamma)
- SFN (stratifin)
- SLC27A4 (solute carrier family 27 member 4)
- ST14 (ST14 transmembrane serine protease matriptase)
- TP63 (tumor protein p63)
